GO term: dopamine biosynthetic process
Species: Canis lupus familiaris
Database: Gene Ontology annotations
Description: The chemical reactions and pathways resulting in the formation of dopamine, a catecholamine neurotransmitter and a metabolic precursor of noradrenaline and adrenaline.
Identifier: GO:0042416
Synonyms: dopamine anabolism; dopamine biosynthesis; dopamine formation; dopamine synthesis
Parent terms: is a dopamine metabolic process; is a catecholamine biosynthetic process
Child terms with annotated genes: dopamine biosynthetic process from tyrosine (1)
Aspect: biological process
Evidence codes: IEA electronic annotation

Genes annotated directly (3):
- DAO (D-amino acid oxidase): involved in, IEA
- TGFB2 (transforming growth factor beta 2): involved in, IEA
- TH (tyrosine hydroxylase): involved in, IEA
